Set: abnormal humoral immune response
Species: Mus musculus (genes given as human orthologs)
Database: Harmonizome dataset MPO Gene-Phenotype Associations
Description: any functional anomaly of the aspect of immunity that is mediated by secreted antibodies produced in the cells of the B lymphocyte lineage (B cell) and the accessory processes that accompany it, including Th2 activation and cytokine production, germinal center formation and isotype switching, affinity maturation and memory cell generation; it also refers to the effector functions of antibody, which include pathogen and toxin neutralization, classical complement activation, and opsonin promotion of phagocytosis and pathogen elimination (Mammalian Phenotype Ontology, MP_0001800)
Link: http://www.informatics.jax.org/searches/Phat.cgi?id=MP:0001800
Set type: phenotype
Association: gene-phenotype associations from phenotyping studies of knockout mice
Measurement: association by various assays depending on phenotype

Genes (446):
ACSL3, ADCY9, AICDA, AKAP13, AMPD3, AOAH, APOBEC3B, APOE, ARHGEF1, ARHGEF6, ARID3A, ASH1L, ATF3, ATM, ATP11C, AVPR1A, B2M, B3GNT5, BACH2, BANK1, BATF, BBS4, BBX, BCL10, BCL2L11,
BCL3, BCL6, BHLHE40, BIRC3, BLM, BLNK, BMAL1, BMF, BST1, BTK, BTLA, C1QBP, C1QTNF3, C3, C3AR1, C4A, C5AR1, CABIN1, CACNB4, CARD11, CCDC171, CCL13, CCR1, CCR10, CCR2,
CCR4, CCR5, CCR6, CCR7, CD180, CD19, CD1D, CD22, CD274, CD28, CD36, CD37, CD38, CD4, CD40, CD40LG, CD55, CD69, CD72, CD74, CD79A, CD79B, CD80, CD81, CD83,
CD84, CD86, CDH17, CDKN1A, CEBPB, CFB, CFD, CFH, CFP, CH25H, CHD7, CHI3L1, CHRNA4, CHRNA7, CHRNB2, CIITA, CLEC4D, CLEC4E, CLEC9A, CLK1, COMMD3-BMI1, CPB2, CPN1, CR2, CRLF2,
CTSE, CTSS, CXCL10, CXCL9, CXCR2, CXCR4, CYLD, CYP7B1, DAPP1, DBNL, DCN, DEF6, DHRS4, DIAPH1, DKK3, DLK1, DLL1, DOCK2, DOCK8, DOK1, DSG3, DSG4, DUSP4, EBF1, ECM1,
EFS, ESR1, F2RL1, FAS, FASLG, FCER1A, FCER1G, FCER2, FCGR1A, FCGR2B, FCGRT, FCMR, FCRLA, FCRLB, FKBP11, FLG, FLI1, FLT3LG, FNIP1, FOXN1, FOXP3, FPR2, FUS, FYN, GABPB2,
GADD45A, GALNT1, GAP43, GAPT, GATA3, GCNT3, GIMAP1-GIMAP5, GNAI2, GON4L, GPR132, GPX7, H2AX, HAX1, HCLS1, HDAC6, HEXB, HLA-DOA, HLA-DQB1, HMGN5, HOXC4, HR, HRH1, HRH4, HSD17B11, ICOS,
ICOSLG, ID3, IFITM1, IFNAR1, IFNAR2, IFNG, IFNGR1, IFT38, IGHD, IGHG1, IGHM, IGKC, IGLL1, IKBKG, IKZF1, IKZF3, IL10, IL10RA, IL13, IL13RA1, IL13RA2, IL15, IL17A, IL17F, IL17RB,
IL1R1, IL2, IL21, IL21R, IL23A, IL25, IL2RA, IL2RB, IL2RG, IL31RA, IL33, IL33R, IL4, IL4R, IL5, IL5RA, IL6, IL6ST, INCA1, INPP5D, IRF1, IRF2, IRF4, IRF8, ITFG2,
ITGAL, ITGB2, ITGB3, ITK, ITPKB, JAK1, JAK3, JCHAIN, KDM8, LAIR1, LAMA2, LAT, LAX1, LCK, LCP2, LGALS3, LIG4, LILRB4, LPAR2, LTA, LTB, LTB4R, LTBR, LY86, LYN,
MADCAM1, MALT1, MAN2A1, MAP3K14, MAP3K8, MAP4K1, MAP4K3, MAP4K5, MARK2, MASP1, MASP2, MAVS, MIR150, MIR155, MMP9, MSH2, MTA3, MTOR, MYBL1, MYD88, MYO6, MYSM1, NEDD4, NFAT5, NFATC1,
NFATC2, NFE2L2, NFIL3, NFKB1, NFKB2, NFKBIA, NFKBID, NFKBIE, NFKBIZ, NHEJ1, NIPAL3, NLRP10, NLRP6, NOD2, NOS2, NPY1R, NUP98, OTUD7B, PARP14, PAX5, PDCD1, PDCD1LG2, PDE7A, PIGR, PIK3AP1,
PIK3C2A, PIK3CD, PIK3CG, PIK3R1, PITX3, PKN1, PLA2G10, PLCG2, PLCL2, POLB, POLQ, POMT1, POU2AF1, POU2F2, PPARG, PPIA, PRAP1, PRKAB1, PRKCB, PRKCD, PRKD2, PRKDC, PRMT8, PRPSAP2, PSTPIP2,
PTGDR2, PTGS2, PTPN22, PTPN6, PTPRC, PTTG1, PVR, PYCARD, RABGEF1, RAG1, RAG2, RASGRP1, RASGRP3, RASSF5, RBPJ, RC3H1, RCAN1, REG3G, REL, RELA, RELB, RETNLB, RFTN1, RFX5, RGS1,
RGS13, RHOG, RIF1, RIOX2, RIPK2, RNF128, RNF168, RNF8, RO60, RORA, RSAD2, RUNX3, RUVBL2, SAMSN1, SASH3, SCARF1, SDC1, SELP, SEMA4B, SEMA4D, SFN, SH2B2, SH2D1A, SH2D3C, SH3BP2,
SHARPIN, SIAE, SIGLEC1, SIGLEC10, SIRT1, SKAP2, SNX5, SPI1, SPIB, SPNS2, SPPL2A, SPTA1, STAT1, STAT6, STING1, SWAP70, SYK, SYTL1, TACR1, TANK, TBC1D10C, TBK1, TBX21, TCIRG1, THEMIS,
TICAM1, TIMD4, TIPE2, TIRAP, TLR1, TLR2, TLR7, TLR8, TMEM79, TNF, TNFRSF11B, TNFRSF13B, TNFRSF13C, TNFRSF1A, TNFRSF21, TNFRSF9, TNFSF10, TNFSF13, TNFSF13B, TNFSF15, TNIP1, TOM1L2, TRADD, TRAF3, TRAF3IP2,
TRAF5, TREX1, TRIP10, TSLP, TYK2, TYROBP, UNC93B1, UNG, UXS1, VAV1, VAV2, VIPR2, WAS, WIPF1, XRCC5, XRCC6, ZAP70, ZBTB7B, ZC3H12A, ZEB1, ZNF318
